Disease: spondylometaphyseal dysplasia with corneal dystrophy
Species: Mus musculus
Database: Alliance of Genome Resources disease annotations
Description: A spondylometaphyseal dysplasia characterized by spondylometaphyseal dysplasia and corneal dystrophy that has material basis in homozygous or compound heterozygous mutation in the PLCB3 gene on chromosome 11q13.1.
Identifier: DOID:0112303
Synonyms: PLCB3-RELATED CONDITION; SMDCD
Parent terms: is a autosomal recessive disease; is a spondylometaphyseal dysplasia; is a corneal dystrophy
Evidence codes: IEA electronic annotation

Associated genes (1):
- Plcb3 (phospholipase C, beta 3): implicated via orthology, IEA based on PLCB3 (Hsa)
